Relations of Homo sapiens ZMAT1 in curated interaction databases, through Pathway Commons

ZMAT1 interacts with ABL2 (BioGRID) [PMID 32296183]; AIRIM (BioGRID) [PMID 32296183]; ALAS1 (BioGRID) [PMID 25416956, 32296183]; BLK (BioGRID) [PMID 32296183]; BLZF1 (BioGRID) [PMID 25416956]; CDC23 (BioGRID) [PMID 32296183]; DUSP21 (BioGRID) [PMID 32296183]; EXOSC5 (BioGRID) [PMID 32296183]; FMR1 (IntAct) [PMID 31413325]; GOLGA2 (BioGRID) [PMID 21516116]; GORASP2 (IntAct/BioGRID) [PMID 25416956, 29892012, 31515488, 32296183]; GRB2 (IntAct/BioGRID) [PMID 25814554]; H2AX (BioGRID) [PMID 33961781]; HNRNPL (BioGRID) [PMID 28611215]; HOXA1 (BioGRID) [PMID 32296183]; LZTS2 (BioGRID) [PMID 25416956]; MYO15B (BioGRID) [PMID 32296183]; OIP5 (BioGRID) [PMID 32296183]; PIK3R3 (IntAct/BioGRID) [PMID 25814554]; QRICH1 (BioGRID) [PMID 32296183]; RFC5 (BioGRID) [PMID 32296183]; RUNX1T1 (BioGRID) [PMID 32296183]; SAR1A (BioGRID) [PMID 35844135]; SAXO1 (BioGRID) [PMID 32296183]; SCNM1 (BioGRID) [PMID 32296183].
ZMAT1 interacts with STK16 (BioGRID) [PMID 32296183]; ZNF124 (BioGRID) [PMID 32296183].